Phenotype: Mitochondrial encephalopathy
Species: Homo sapiens
Database: Human Phenotype Ontology gene annotations
Identifier: HP:0006789
Parent terms: is a Encephalopathy

Genes with this phenotype in their diseases (3):
- BCS1L (BCS1 ubiquinol-cytochrome c reductase complex chaperone): mitochondrial complex III deficiency nuclear type 1 (OMIM:124000)
- SLC12A3 (solute carrier family 12 member 3): Gitelman syndrome (ORPHA:358, very rare)
- CLCNKB (chloride voltage-gated channel Kb): Gitelman syndrome (ORPHA:358, very rare)
